# [pyruvate dehydrogenase (acetyl-transferring)]-phosphatase activity

Organism: Xenopus laevis
Source: Gene Ontology annotations
Aspect: molecular function
Evidence codes: IEA electronic annotation

Catalysis of the reaction: O-phospho-L-seryl-[pyruvate dehydrogenase E1 alpha subunit] + H2O = L-seryl-[pyruvate dehydrogenase E1 alpha subunit] + phosphate.

Genes annotated directly (3):
- pdp1.L (pyruvate dehydrogenase phosphatase catalytic subunit 1 L homeolog): enables, IEA
- pdp2.L (pyruvate dehyrogenase phosphatase catalytic subunit 2 L homeolog): enables, IEA
- pdp2.S (pyruvate dehyrogenase phosphatase catalytic subunit 2 S homeolog): enables, IEA

Identifier: GO:0004741
Synonyms: [pyruvate dehydrogenase (lipoamide)] phosphatase activity; [pyruvate dehydrogenase (lipoamide)] phosphatase, intrinsic catalyst activity; pyruvate dehydrogenase (lipoamide) phosphatase activity
Parent terms: is a protein serine/threonine phosphatase activity
